Organism: Homo sapiens
Source: Human Phenotype Ontology gene annotations

Genes with this phenotype in their diseases (2):
- TBX5 (T-box transcription factor 5): Holt-Oram syndrome (OMIM:142900, 3/3)
- GLI3 (GLI family zinc finger 3): Pallister-Hall syndrome (OMIM:146510, 14/17)

Genes in whose patients this phenotype was looked for and not seen (1):
- GLI3 : Greig cephalopolysyndactyly syndrome (OMIM:175700, 0/51)

Phenotype: Y-shaped metatarsals
Y-shaped metatarsals are the result of a partial fusion of two metatarsal bones, with the two arms of the Y pointing in the distal direction. Y-shaped metatarsals may be seen in combination with polydactyly.
Identifier: HP:0010567
Synonyms: Y-shaped long bone of foot
Parent terms: is a Abnormal metatarsal morphology
